microRNA set: Resolution of D-loop Structures through Synthesis-Dependent Strand Annealing (SDSA)
Species: Homo sapiens
Database: miEAA, miRPathDB Reactome mature

microRNAs (5):
- hsa-miR-192-5p
- hsa-miR-193b-3p
- hsa-miR-215-5p
- hsa-miR-493-3p
- hsa-miR-99b-3p
